Organism: Homo sapiens
Source: Harmonizome dataset TargetScan Predicted Nonconserved microRNA Targets
Set type: microRNA
Association: target gene-microRNA associations predicted using nonconserved miRNA seed sequences
Measurement: association by computational motif search

Genes (101):
GJB3, APOBEC3H, ORAI2, RGL1, MTMR9, SAR1A, SIX2, CROT, NDUFAF7, SAV1, SFRP1, FAHD1, CYP21A2, SMIM11, SPRED2, SLC66A1, APOL4, POLH, HINT3, ADRA1B, CACNG8, KEAP1, FAM161A, FAM219A, PGP,
RAI1, VCAM1, RNF19A, PIGX, CLDN5, PTGDR2, NCR3LG1, FOXN4, CLCN3, TTF1, DPPA5, SERTAD3, ATP8B2, SYNPO2, CBFA2T2, STEEP1, CBARP, PTPRN2, GINS4, MPDZ, NUDT1, JHY, ENDOU, UBN1, TMEM25,
CKS1B, ANXA8L1, ANXA8, RGS10, KCTD2, GTSE1, LOC391003, PRAMEF19, GPX1, ATP6V0A2, CDH23, CAMK1D, FBXL13, THUMPD2, GMEB1, MN1, VCF1, PIWIL2, ATOX1, MTRNR2L5, RSPH1, DHTKD1, MCHR1, RNASEH2A, PLEKHG2,
P3H4, RASSF6, LPP, PUS7, ZNF491, HSD17B14, ZNF276, MANBAL, MOB3B, RBL1, ZBTB44, RHCG, VPS37B, RAX2, MTCL2, HERPUD2, DBT, ATP1B4, SPSB1, FFAR2, LOC389831, IFNAR1, SOX14, TMEM203, ALKBH4,
ZNF324

Set: hsa-miR-941
Link: http://www.targetscan.org/cgi-bin/targetscan/vert_70/targetscan.cgi?mirg=hsa-miR-941
